# DDX19A

Organism: Homo sapiens
Source: miEAA, NPInter mature

microRNAs (13):
- hsa-miR-196a-3p
- hsa-miR-18b-3p
- hsa-miR-3189-3p
- hsa-miR-31-5p
- hsa-miR-4312
- hsa-miR-762
- hsa-miR-1909-3p
- hsa-miR-1911-3p
- hsa-miR-1287-5p
- hsa-miR-1914-3p
- hsa-miR-615-3p
- hsa-miR-196b-3p
- hsa-miR-138-1-3p
